Organism: Homo sapiens
Source: DSigDB
Evidence: text mining of abstracts

Genes named with it (3):
- ATP8A2 (ATPase phospholipid transporting 8A2): PMID 24117672, 24006267, 22871406, 22001589, 22133836, 22404883
- BPGM (bisphosphoglycerate mutase): PMID 24441588, 21045285, 24124630, 22009606, 24115288
- HBB (hemoglobin subunit beta): PMID 21483835, 22835059, 20549513, 24441588, 23239893, 20162361

Compound: 2,3-Bisphosphoglycerate
